Organism: Homo sapiens
Source: miEAA, NPInter mature

microRNAs (50):
hsa-miR-583, hsa-miR-193a-3p, hsa-miR-646, hsa-miR-570-3p, hsa-miR-595, hsa-miR-3163, hsa-miR-3128, hsa-miR-548p, hsa-miR-185-3p, hsa-miR-297, hsa-miR-1284, hsa-miR-328-3p, hsa-miR-2278, hsa-miR-30c-1-3p, hsa-miR-3181, hsa-miR-16-1-3p, hsa-miR-4256, hsa-miR-892a, hsa-miR-144-3p, hsa-miR-567, hsa-miR-3176, hsa-miR-892b, hsa-miR-891b, hsa-miR-377-3p, hsa-miR-3169,
hsa-miR-134-5p, hsa-miR-3118, hsa-miR-17-3p, hsa-miR-93-3p, hsa-miR-548k, hsa-miR-3188, hsa-miR-1272, hsa-miR-340-3p, hsa-miR-548n, hsa-miR-324-3p, hsa-miR-34a-3p, hsa-miR-487a-3p, hsa-miR-544a, hsa-miR-30c-2-3p, hsa-miR-193b-3p, hsa-miR-516b-3p, hsa-miR-593-3p, hsa-miR-7-2-3p, hsa-miR-4306, hsa-miR-943, hsa-miR-3065-3p, hsa-miR-3164, hsa-miR-520f-3p, hsa-miR-612, hsa-miR-187-3p

microRNA set: CTTNBP2NL
